Organism: Homo sapiens
Source: Harmonizome dataset NURSA Protein-Protein Interactions
Set type: interacting protein
Association: protein-protein associations by co-occurrence of proteins in complexes recovered using IP-MS
Measurement: protein complex by immuno-precipitation followed by mass spectrometry

Genes (5):
- CLIP1 (CAP-Gly domain containing linker protein 1)
- AGAP3 (ArfGAP with GTPase domain, ankyrin repeat and PH domain 3)
- AGAP1 (ArfGAP with GTPase domain, ankyrin repeat and PH domain 1)
- SHMT1 (serine hydroxymethyltransferase 1)
- FNBP4 (formin binding protein 4)

Gene list: CLIP2
CAP-GLY domain containing linker protein 2. The protein encoded by this gene belongs to the family of cytoplasmic linker proteins, which have been proposed to mediate the interaction between specific membranous organelles and microtubules. This protein was found to associate with both microtubules and an organelle called the dendritic lamellar body. This gene is hemizygously deleted in Williams syndrome, a multisystem developmental disorder caused by the deletion of contiguous genes at 7q11.23. Alternative splicing of this gene generates 2 transcript variants. [provided by RefSeq, Jul 2008] (NCBI Entrez Gene Database, 7461)
Link: http://www.ncbi.nlm.nih.gov/gene/7461
